Organism: Homo sapiens
Source: KEA3, PhosphoNetworks.rawKSI library
Content: substrates found on protein microarrays (PhosphoNetworks)

Substrates (28):
SFMBT1, LYAR, OTUD7B, EIF4A2, PRPF3, ZNF334, MEX3B, SIRT3, EIF4B, DAPK2, LIG1, PINX1, ZCCHC8, SOX10, NOC2L, CTTN, RIPK3, PRKACA, ZNF566, MT-CO1, CREB5, CHEK1, STK16, DDX20, MTA1,
CD99L2, RBPJ, PDPK1

Kinase: ILK (integrin linked kinase)
